Organism: Homo sapiens
Source: MSigDB 2026.2.Hs, WikiPathways

Members (254):
ACE2, ACTB, ACTG1, ADAM9, AGT, AHR, AKT1, AKT1S1, ALB, APOA1, APOA2, APOC1, APOD, APOH, APOL1, APOM, ATE1, ATG13, ATP13A3, ATP6AP1, BID, BIRC5, BST2, BTN3A1, C1QBP,
C1R, C1S, C8A, CAMK4, CARD11, CASP3, CASP5, CASP8, CASP9, CCL1, CCL11, CCL15, CCL2, CCL20, CCL21, CCL22, CCL26, CCL27, CCL3, CCL4, CCL5, CCL8, CCNB1, CCNB2, CCR5,
CCR6, CD14, CD163, CD2, CD226, CD247, CD3E, CD3G, CD4, CD8A, CD8B, CDK1, CEBPB, CFB, CFH, CFI, CFP, CLCC1, COL7A1, COQ8B, CPN1, CRP, CTSB, CTSD, CTSL,
CTSZ, CXCL1, CXCL10, CXCL12, CXCL13, CXCL16, CXCL2, CXCL3, CXCL5, CXCL6, CXCL8, CXCL9, CXCR1, CXCR2, DDIT4, DEPTOR, DUSP1, EGR1, EIF4A2, EIF4E, EIF4EBP1, ERLEC1, FGA, FGB, FGF2,
FGG, FN1, FOS, FYN, G3BP1, G3BP2, GABARAPL2, GGH, GP1BA, GSN, GTF2F2, GTSE1, HBB, HBD, HIF1A, HLA-DRA, HLA-DRB1, HLA-DRB5, HP, HRG, HSPA8, IFI27, IFI44L, IFI6, IFIH1,
IFIT1, IFITM1, IFITM3, IFNB1, IFNG, IGFBP3, IGLL1, IKBKG, IL10, IL12A, IL13, IL16, IL17A, IL18, IL18RAP, IL1A, IL1B, IL1R2, IL21, IL22, IL33, IL4, IL5, IL6, IL7,
IL9, INTS4, IRAK1, IRF3, IRF9, ITCH, ITGA3, ITIH3, ITIH4, JAK1, JAK2, JUN, JUNB, LARP1, LBP, LCK, LGALS3BP, LRG1, MAP1LC3B, MAPK8, MARK2, MAVS, MDN1, MIB1, MLST8,
MMP25, MOV10, MTOR, MX1, MYD88, NEK9, NFATC3, NFKB2, NKRF, NLRP1, NLRP3, NPTX1, NTRK1, OAS2, OS9, PARP2, PF4, PIAS1, PITRM1, PMPCB, PRG3, PRKCQ, PTGS2, PTPN6, RAC1,
RAP1GDS1, RHEB, RIGI, RPS6, RPTOR, RRAS, RRM2, RTN4, SAA1, SAA2, SACK1A, SDF2, SELP, SERPINA10, SERPINA5, SERPINE1, SIGMAR1, SKAP1, SMAD1, SMAD5, SRP19, SRP54, SRP72, STAT1, STEAP3,
TBK1, TBKBP1, TF, TGFBR2, TLE1, TLE3, TNF, TNFSF10, TOMM70, TP53I3, TPO, TRAF2, TRAF3, TRAF6, TRIM59, TRO, TRPM2, TSLIG3A, UGGT2, ULK1, UPF1, VPS11, VPS16, VPS18, VPS33A,
VPS36, VPS41, WDR74, ZAP70

Gene list: WP_NETWORK_MAP_OF_SARS_COV_2_SIGNALING
Network map of SARS CoV 2 signaling
Exact source: WP5115
